Organism: Mus musculus
Source: TransmiR v3, ChIP-seq

Level 1: binding at a predicted promoter (34):
- mmu-mir-130c
- mmu-mir-1956
- mmu-mir-12188
- mmu-mir-484
- mmu-mir-7055
- mmu-mir-34c
- mmu-mir-135b
- mmu-mir-8111
- mmu-mir-505
- mmu-mir-125a
- mmu-mir-6337
- mmu-mir-34b
- mmu-mir-128-1
- mmu-mir-99b
- mmu-mir-6236
- mmu-let-7e
- mmu-mir-5627
- mmu-mir-682
- mmu-mir-101c
- mmu-mir-1271
- mmu-mir-7650
- mmu-mir-6896
- mmu-mir-7658
- mmu-mir-5104b
- mmu-mir-138-2
- mmu-mir-12206
- mmu-mir-1945
- mmu-mir-12191
- mmu-mir-7655
- mmu-mir-695
- mmu-mir-125b-2
- mmu-mir-7073
- mmu-mir-7060
- mmu-mir-1962

Level 2: binding at a promoter supported by high-throughput data (85):
mmu-let-7g mmu-mir-103-1 mmu-mir-1191a mmu-mir-1306 mmu-mir-15b mmu-mir-16-2 mmu-mir-1898 mmu-mir-1930 mmu-mir-1938 mmu-mir-1950 mmu-mir-1958 mmu-mir-1964 mmu-mir-207 mmu-mir-22 mmu-mir-2861 mmu-mir-28c mmu-mir-3057 mmu-mir-3064 mmu-mir-3068 mmu-mir-3069 mmu-mir-3087 mmu-mir-3091 mmu-mir-32 mmu-mir-331 mmu-mir-350
mmu-mir-3569 mmu-mir-361 mmu-mir-3618 mmu-mir-3960 mmu-mir-5116 mmu-mir-5125 mmu-mir-5622 mmu-mir-6345 mmu-mir-6359 mmu-mir-6409 mmu-mir-6541 mmu-mir-6902 mmu-mir-6911 mmu-mir-6912 mmu-mir-6932 mmu-mir-6947 mmu-mir-6948 mmu-mir-6952 mmu-mir-6960 mmu-mir-6961 mmu-mir-698 mmu-mir-6987 mmu-mir-6991 mmu-mir-7002 mmu-mir-7008
mmu-mir-7024 mmu-mir-7033 mmu-mir-7037 mmu-mir-7038 mmu-mir-7046 mmu-mir-7052 mmu-mir-7054 mmu-mir-706 mmu-mir-7061 mmu-mir-7064 mmu-mir-7067 mmu-mir-7069 mmu-mir-707 mmu-mir-7075 mmu-mir-7079 mmu-mir-7089 mmu-mir-709 mmu-mir-7090 mmu-mir-7116 mmu-mir-7119 mmu-mir-719 mmu-mir-7219 mmu-mir-7225 mmu-mir-7237 mmu-mir-7578
mmu-mir-761 mmu-mir-7648 mmu-mir-7654 mmu-mir-7657 mmu-mir-7661 mmu-mir-7669 mmu-mir-7682 mmu-mir-8098 mmu-mir-8118 mmu-mir-9769

Transcription factor: Zfp143 (zinc finger protein 143)
